# PMC5364060-NIHMS808256-supplement-supp table1.xlsx-ST1b-G2M Pathways Up - Genes-Protein Secretion

Organism: Homo sapiens
Source: Enrichr library Rummagene signatures
Set type: gene sets mined from supplementary tables of open-access papers
Resource: https://rummagene.com/

Labelled up (43):
- ADAM10 (ADAM metallopeptidase domain 10)
- ANP32E (acidic nuclear phosphoprotein 32 family member E)
- AP1G1 (adaptor related protein complex 1 subunit gamma 1)
- AP2B1 (adaptor related protein complex 2 subunit beta 1)
- AP2M1 (adaptor related protein complex 2 subunit mu 1)
- AP2S1 (adaptor related protein complex 2 subunit sigma 1)
- AP3B1 (adaptor related protein complex 3 subunit beta 1)
- ARCN1 (archain 1 coat protein complex I subunit delta)
- ARFGEF1 (ARF guanine nucleotide exchange factor 1)
- ARFGEF2 (ARF guanine nucleotide exchange factor 2)
- ARFIP1 (ARF interacting protein 1)
- ATP7A (ATPase copper transporting alpha)
- CLCN3 (Cl-/H+ antiporter 3)
- CLN5 (CLN5 lysosomal BMP synthase)
- CLTC (clathrin heavy chain)
- COPB1 (coat protein complex I subunit beta 1)
- DST (dystonin)
- GBF1 (golgi brefeldin A resistant guanine nucleotide exchange factor 1)
- IGF2R (insulin like growth factor 2 receptor)
- KIF1B (kinesin family member 1B)
- LAMP2 (lysosome associated membrane protein 2)
- LMAN1 (lectin, mannose binding 1)
- MAPK1 (mitogen-activated protein kinase 1)
- MON2 (MON2 regulator of endosome-to-Golgi trafficking)
- NAPA (NSF attachment protein alpha)
- NAPG (NSF attachment protein gamma)
- OCRL (OCRL inositol polyphosphate-5-phosphatase)
- RAB14 (RAB14, member RAS oncogene family)
- RAB22A (RAB22A, member RAS oncogene family)
- RAB5A (RAB5A, member RAS oncogene family)
- RER1 (retention in endoplasmic reticulum sorting receptor 1)
- RPS6KA3 (ribosomal protein S6 kinase A3)
- SCAMP1 (secretory carrier membrane protein 1)
- SCAMP3 (secretory carrier membrane protein 3)
- SCRN1 (secernin 1)
- SEC22B (SEC22 homolog B, vesicle trafficking protein)
- SEC31A (SEC31 homolog A, COPII component)
- SNAP23 (synaptosome associated protein 23)
- STAM (signal transducing adaptor molecule)
- TMED10 (transmembrane p24 trafficking protein 10)
- TMED2 (transmembrane p24 trafficking protein 2)
- VAMP3 (vesicle associated membrane protein 3)
- YIPF6 (Yip1 domain family member 6)

Study: PMC5364060
